microRNA set: negative regulation of neuromuscular junction development (GO:1904397)
Species: Mus musculus
Database: miEAA, GO Annotations indirect mature

microRNAs (2):
- mmu-miR-124-3p
- mmu-miR-143-3p
